Term: congenital diaphragmatic hernia
Species: Homo sapiens
Database: DISEASES (Jensen lab), knowledge channel; confidence from 1 to 5
Description: A diaphragm disease characterized by the lack of development of all or part of the diaphragm, which results in an abnormal opening that allows the stomach and intestines to move into the chest cavity and crowd the heart and lungs.
Identifier: DOID:3827
Synonyms: agenesis of hemidiaphragm; Bochdalek hernias; CDH; congenital diaphragmatic defect; congenital diaphragmatic defects; congenital diaphragmatic hernias
Parent terms: is a physical disorder; is a Congenital Abnormalities; is a Diaphragmatic Hernia
Child terms with annotated genes: Donnai-Barrow syndrome (1)

Genes annotated directly (2):
- GATA4 (GATA binding protein 4): confidence 5, MedlinePlus
- ZFPM2 (zinc finger protein, FOG family member 2): confidence 5, MedlinePlus

Further genes annotated to more specific terms (1):
LRP2
